# PURA

Organism: Homo sapiens
Source: miEAA, miRTarBase mature

microRNAs (93):
- hsa-miR-1185-2-3p
- hsa-let-7f-2-3p
- hsa-miR-6773-3p
- hsa-miR-1260a
- hsa-miR-4789-3p
- hsa-miR-5011-3p
- hsa-miR-381-3p
- hsa-miR-195-5p
- hsa-miR-625-3p
- hsa-miR-223-5p
- hsa-miR-1260b
- hsa-miR-183-3p
- hsa-miR-4301
- hsa-let-7a-3p
- hsa-miR-5700
- hsa-miR-188-3p
- hsa-miR-4789-5p
- hsa-miR-548bb-3p
- hsa-miR-106a-3p
- hsa-miR-297
- hsa-miR-2355-5p
- hsa-miR-548aq-3p
- hsa-miR-4643
- hsa-miR-6867-5p
- hsa-miR-6832-3p
- hsa-miR-6782-3p
- hsa-miR-449c-5p
- hsa-miR-21-5p
- hsa-miR-3163
- hsa-miR-215-3p
- hsa-let-7b-3p
- hsa-miR-106b-5p
- hsa-miR-483-3p
- hsa-miR-1185-1-3p
- hsa-miR-548d-3p
- hsa-miR-3923
- hsa-miR-5011-5p
- hsa-miR-548am-3p
- hsa-miR-20a-5p
- hsa-miR-466
- hsa-miR-484
- hsa-miR-1827
- hsa-miR-889-3p
- hsa-miR-15b-5p
- hsa-miR-567
- hsa-miR-548ae-3p
- hsa-miR-5580-3p
- hsa-miR-107
- hsa-miR-6813-3p
- hsa-miR-34b-5p
- hsa-miR-190a-3p
- hsa-miR-1277-5p
- hsa-miR-548aj-3p
- hsa-miR-4724-3p
- hsa-miR-1324
- hsa-miR-1279
- hsa-miR-3667-5p
- hsa-miR-98-3p
- hsa-miR-6729-3p
- hsa-miR-16-5p
- hsa-miR-4666a-3p
- hsa-miR-628-3p
- hsa-miR-6076
- hsa-miR-192-5p
- hsa-miR-93-5p
- hsa-miR-548z
- hsa-miR-6817-3p
- hsa-miR-302b-5p
- hsa-miR-511-3p
- hsa-miR-2682-5p
- hsa-miR-6797-3p
- hsa-miR-15a-5p
- hsa-let-7f-1-3p
- hsa-miR-3156-3p
- hsa-miR-548ac
- hsa-miR-6841-3p
- hsa-miR-2681-5p
- hsa-miR-548c-3p
- hsa-miR-300
- hsa-miR-548j-3p
- hsa-miR-448
- hsa-miR-4680-5p
- hsa-miR-656-3p
- hsa-miR-5701
- hsa-miR-548ah-3p
- hsa-miR-302d-5p
- hsa-miR-4666b
- hsa-miR-103a-3p
- hsa-miR-3200-3p
- hsa-miR-548x-3p
- hsa-miR-580-5p
- hsa-miR-548h-3p
- hsa-miR-4311
